Organism: Homo sapiens
Source: Alliance of Genome Resources disease annotations
Evidence codes: IAGP association of genotype and phenotype

Associated genes (1):
- CA12 (carbonic anhydrase 12): implicated, IAGP

Disease: isolated hyperchlorhidrosis
A skin disease characterized by excessive loss of salt in sweat resulting in low levels of salt in the blood in the absence of other symptoms that has material basis in homozygous or compound heterozygous mutation in the CA12 gene on chromosome 15q22.2.
Identifier: DOID:0111371
Synonyms: CA12-RELATED CONDITION; carbonic anhydrase XII deficiency; HYCHL
Parent terms: is a autosomal recessive disease; is a inherited metabolic disorder; is a Hyperhidrosis
